PMC3071831__F7
Homo sapiens, Harmonizome dataset PFOCR Pathway Figure Associations 2023

Targeted Morphoproteomic Profiling of Ewing's Sarcoma Treated with Insulin-Like Growth Factor 1 Receptor (IGF1R) Inhibitors: Response/Resistance Signatures (Pathway Figure Optical Character Recognition, )

Study: PMC3071831
Link: https://pfocr.wikipathways.org/figures/PMC3071831__F7.html
Set type: pathway

Genes (9):
FLI1, IGF1, IGF1R, MTOR, PTEN, RHEB, RICTOR, TSC1, TSC2
